Gene set: manganese ion transport
Species: Homo sapiens
Database: Harmonizome dataset GO Biological Process Annotations
Description: The directed movement of manganese (Mn) ions into, out of or within a cell, or between cells, by means of some agent such as a transporter or pore. (Gene Ontology, GO_0006828)
Link: http://amigo.geneontology.org/amigo/term/GO:0006828
Set type: biological process
Association: gene-biological process associations from curated gene annotations
Measurement: association by literature curation

Genes (12):
- SLC11A1 (solute carrier family 11 member 1)
- SLC11A2 (solute carrier family 11 member 2)
- SLC30A10 (solute carrier family 30 member 10)
- TRPC1 (transient receptor potential cation channel subfamily C member 1)
- TRPC3 (transient receptor potential cation channel subfamily C member 3)
- TRPC4 (transient receptor potential cation channel subfamily C member 4)
- TRPC5 (transient receptor potential cation channel subfamily C member 5)
- TRPC6 (transient receptor potential cation channel subfamily C member 6)
- TRPC7 (transient receptor potential cation channel subfamily C member 7)
- TRPM2 (transient receptor potential cation channel subfamily M member 2)
- ZP2 (zona pellucida glycoprotein 2)
- ZP3 (zona pellucida glycoprotein 3)
